# Purkinje cell, Brain

Organism: Homo sapiens
Source: CellMarker 2.0
Tissue: Brain
Condition: normal

Marker genes (1):
- KIAA0864: experiment (PMID 15805417)

Cell Ontology: CL:0000121
Papers: A novel marker for Purkinje cells, KIAA0864 protein. An analysis based on a monoclonal antibody HFB-16 in developing human cerebellum. The journal of histochemistry and cytochemistry : official journal of the 2005 (PMID 15805417)
